GO Biological Process Annotations 2023
Organism: Homo sapiens
Source: Harmonizome
curated annotations of genes with biological processes

SORD (L-xylitol catabolic process; The chemical reactions and pathways resulting in the breakdown of L-xylitol, a five-carbon sugar alcohol derived from xylose by reduction of the carbonyl group. (Gene Ontology, GO_0051160))
SLC38A3, SLC3A2, SLC7A5 (L-histidine transport; The directed movement of a L-histidine into, out of or within a cell, or between cells, by means of some agent such as a transporter or pore. (Gene Ontology, GO_1902024))
ALDH1A1 (fructosamine catabolic process)
MPST, TST (cyanate metabolic process; The chemical reactions and pathways involving cyanate, NCO-, the anion of cyanic acid. (Gene Ontology, GO_0009439))
UGT3A2 (response to genistein; Any process that results in a change in state or activity of a cell or an organism (in terms of movement, secretion, enzyme production, gene expression, etc.) as a result of a genistein stimulus. (Gene Ontology, GO_0033595))
SLC18A2 (somato-dendritic dopamine secretion)
SRD5A3 (isoprenoid catabolic process; The chemical reactions and pathways resulting in the breakdown of any isoprenoid compound, isoprene (2-methylbuta-1,3-diene) or compounds containing or derived from linked isoprene (3-methyl-2-butenylene) residues. (Gene Ontology, GO_0008300))
HLA-B, IKZF3, LILRB2 (regulation of leukocyte differentiation; Any process that modulates the frequency, rate or extent of leukocyte differentiation. (Gene Ontology, GO_1902105))
APOB, EHD1, LCP1, MSR1, SCARB1, SREBF2 (positive regulation of cholesterol storage; Any process that increases the rate or extent of cholesterol storage. Cholesterol storage is the accumulation and maintenance in cells or tissues of cholesterol, cholest-5-en-3 beta-ol, the principal sterol of vertebrates and the precursor of many steroids, including bile acids and steroid hormones. (Gene Ontology, GO_0010886))
SCNN1A, SCNN1B, SCNN1D, SCNN1G (cellular response to aldosterone)
BMP2, MESP1 (cardiac atrium formation; The developmental process pertaining to the initial formation of a cardiac atrium from unspecified parts. A cardiac atrium receives blood from a vein and pumps it to a cardiac ventricle. (Gene Ontology, GO_0003210))
OSTN (negative regulation of dendrite extension)
SLC26A6, SLC2A5, XBP1 (cellular response to fructose stimulus; Any process that results in a change in state or activity of a cell (in terms of movement, secretion, enzyme production, gene expression, etc.) as a result of a fructose stimulus. (Gene Ontology, GO_0071332))
SLC15A2, SLC15A3, SLC15A4 (peptidoglycan transport)
COL17A1, DST, ITGB4, LAMC1, PLEC (hemidesmosome assembly; Assembly of hemidesmosomes, integrin-containing protein complexes that bind to laminin in the basal lamina. Hemidesmosomes form the contact between the basal surface of epithelial cells and the underlying basal lamina. (Gene Ontology, GO_0031581))
SLC28A1, SLC29A1, SLC29A2, SLC29A3 (cytidine transport)
AMD1, SRM (spermidine biosynthetic process; The chemical reactions and pathways resulting in the formation of spermidine, N-(3-aminopropyl)-1,4-diaminobutane. (Gene Ontology, GO_0008295))
ATP7A, CCL14, FGFR2, PLXNA3 (pyramidal neuron differentiation; The process in which a neuroblast or one of its progeny commits to a pyramidal neuron fate, migrates from the ventricular zone to the appropriate layer in the cortex and develops into a mature neuron. (Gene Ontology, GO_0021859))
BLOC1S5, BLOC1S6, HPS4 (positive regulation of developmental pigmentation; Any process that increases the frequency, rate or extent of the developmental process that results in the deposition of coloring matter in an organism. (Gene Ontology, GO_0048087))
SLC38A3 (L-asparagine import across plasma membrane)
AKR1A1, XYLB (xylulose 5-phosphate biosynthetic process)
HUS1, HUS1B (meiotic DNA integrity checkpoint signaling; A meiotic cell cycle process that controls cell cycle progression in response to changes in DNA structure by monitoring the integrity of the DNA. The DNA integrity checkpoint begins with detection of DNA damage, defects in DNA structure or DNA replication, and ends with signal transduction. (Gene Ontology, GO_0044778))
MGAM (starch catabolic process; The chemical reactions and pathways resulting in the breakdown of starch, the most important reserve polysaccharide in plants. (Gene Ontology, GO_0005983))
ATG7, CAV1, FAS, FOXO1 (cellular response to hyperoxia; Any process that results in a change in state or activity of a cell (in terms of movement, secretion, enzyme production, gene expression, etc.) as a result of a stimulus indicating increased oxygen tension. (Gene Ontology, GO_0071455))
COL5A1, COL5A2, MESP1 (negative regulation of endodermal cell differentiation; Any process that stops, prevents or reduces the frequency, rate or extent of endodermal cell differentiation. (Gene Ontology, GO_1903225))
GLUL, LGSN (glutamine biosynthetic process; The chemical reactions and pathways resulting in the formation of glutamine, 2-amino-4-carbamoylbutanoic acid. (Gene Ontology, GO_0006542))
SLC36A4, SLC3A2, SLC7A5, SLC7A8 (tryptophan transport; The directed movement of tryptophan, 2-amino-3-(1H-indol-3-yl)propanoic acid, into, out of or within a cell, or between cells, by means of some agent such as a transporter or pore. (Gene Ontology, GO_0015827))
TM9SF2 (regulation of sulfur metabolic process; Any process that modulates the frequency, rate or extent of the chemical reactions and pathways involving sulfur, the nonmetallic element sulfur or compounds that contain sulfur. (Gene Ontology, GO_0042762))
NUDT3 (diphosphoinositol polyphosphate catabolic process; The chemical reactions and pathways resulting in the breakdown of a diphosphoinositol polyphosphate, 1,2,3,4,5,6-cyclohexanehexol with one or more diphosphate groups and multiple monophosphate groups attached. (Gene Ontology, GO_0071544))
MICALL1, VPS13B (slow endocytic recycling; The directed movement of membrane-bounded vesicles from deep (non-peripheral) compartments endocytic compartments back to the plasma membrane where they are recycled for further rounds of transport. (Gene Ontology, GO_0032458))
